lumenal side of endoplasmic reticulum membrane (GO:0098553)
Homo sapiens, miEAA, GO Annotations indirect mature

microRNAs (596):
hsa-let-7e-5p, hsa-miR-1-3p, hsa-miR-100-5p, hsa-miR-106a-3p, hsa-miR-106b-5p, hsa-miR-10a-5p, hsa-miR-10b-3p, hsa-miR-10b-5p, hsa-miR-1193, hsa-miR-1200, hsa-miR-1205, hsa-miR-1207-5p, hsa-miR-122-5p, hsa-miR-1224-5p, hsa-miR-1225-3p, hsa-miR-122b-5p, hsa-miR-1237-5p, hsa-miR-124-3p, hsa-miR-124-5p, hsa-miR-1245b-3p, hsa-miR-1246, hsa-miR-1247-3p, hsa-miR-1248, hsa-miR-1249-5p, hsa-miR-1250-3p,
hsa-miR-1252-3p, hsa-miR-1252-5p, hsa-miR-1253, hsa-miR-1266-5p, hsa-miR-1271-5p, hsa-miR-1275, hsa-miR-1277-5p, hsa-miR-1278, hsa-miR-128-3p, hsa-miR-1283, hsa-miR-129-5p, hsa-miR-1290, hsa-miR-1291, hsa-miR-1292-3p, hsa-miR-1298-5p, hsa-miR-1299, hsa-miR-1301-3p, hsa-miR-1303, hsa-miR-1304-3p, hsa-miR-1304-5p, hsa-miR-1306-5p, hsa-miR-1321, hsa-miR-1343-3p, hsa-miR-136-3p, hsa-miR-136-5p,
hsa-miR-138-2-3p, hsa-miR-139-3p, hsa-miR-141-5p, hsa-miR-142-3p, hsa-miR-142-5p, hsa-miR-143-5p, hsa-miR-148a-3p, hsa-miR-148a-5p, hsa-miR-148b-3p, hsa-miR-149-3p, hsa-miR-149-5p, hsa-miR-150-5p, hsa-miR-152-3p, hsa-miR-152-5p, hsa-miR-153-5p, hsa-miR-1537-3p, hsa-miR-155-5p, hsa-miR-1587, hsa-miR-15a-3p, hsa-miR-15a-5p, hsa-miR-15b-5p, hsa-miR-16-1-3p, hsa-miR-16-5p, hsa-miR-17-5p, hsa-miR-181b-2-3p,
hsa-miR-181b-3p, hsa-miR-1827, hsa-miR-183-5p, hsa-miR-185-5p, hsa-miR-187-5p, hsa-miR-18a-3p, hsa-miR-18a-5p, hsa-miR-1908-5p, hsa-miR-1909-3p, hsa-miR-190a-3p, hsa-miR-1910-3p, hsa-miR-1910-5p, hsa-miR-1911-5p, hsa-miR-1913, hsa-miR-1914-3p, hsa-miR-1915-3p, hsa-miR-193b-3p, hsa-miR-193b-5p, hsa-miR-195-5p, hsa-miR-196a-5p, hsa-miR-197-3p, hsa-miR-1972, hsa-miR-1976, hsa-miR-199a-3p, hsa-miR-199b-3p,
hsa-miR-203a-3p, hsa-miR-204-5p, hsa-miR-21-5p, hsa-miR-211-5p, hsa-miR-2110, hsa-miR-216a-3p, hsa-miR-216a-5p, hsa-miR-218-5p, hsa-miR-219b-3p, hsa-miR-219b-5p, hsa-miR-22-5p, hsa-miR-222-3p, hsa-miR-222-5p, hsa-miR-223-3p, hsa-miR-2278, hsa-miR-2392, hsa-miR-23a-5p, hsa-miR-23b-5p, hsa-miR-24-3p, hsa-miR-2467-3p, hsa-miR-2682-3p, hsa-miR-26b-5p, hsa-miR-27a-3p, hsa-miR-27b-3p, hsa-miR-296-3p,
hsa-miR-29a-3p, hsa-miR-302f, hsa-miR-30a-3p, hsa-miR-30a-5p, hsa-miR-30d-3p, hsa-miR-30e-3p, hsa-miR-30e-5p, hsa-miR-31-5p, hsa-miR-3116, hsa-miR-3129-5p, hsa-miR-3135b, hsa-miR-3141, hsa-miR-3144-5p, hsa-miR-3148, hsa-miR-3151-5p, hsa-miR-3152-5p, hsa-miR-3156-5p, hsa-miR-3159, hsa-miR-3163, hsa-miR-3167, hsa-miR-3174, hsa-miR-3175, hsa-miR-3178, hsa-miR-3179, hsa-miR-3183,
hsa-miR-3185, hsa-miR-3187-3p, hsa-miR-3190-3p, hsa-miR-3191-3p, hsa-miR-3191-5p, hsa-miR-320a-3p, hsa-miR-323a-3p, hsa-miR-324-3p, hsa-miR-326, hsa-miR-328-3p, hsa-miR-330-5p, hsa-miR-335-3p, hsa-miR-335-5p, hsa-miR-338-3p, hsa-miR-339-5p, hsa-miR-342-3p, hsa-miR-346, hsa-miR-3612, hsa-miR-3613-3p, hsa-miR-3616-5p, hsa-miR-3617-5p, hsa-miR-3620-3p, hsa-miR-3620-5p, hsa-miR-3646, hsa-miR-3652,
hsa-miR-3655, hsa-miR-3662, hsa-miR-3663-5p, hsa-miR-3664-3p, hsa-miR-3672, hsa-miR-3674, hsa-miR-3681-3p, hsa-miR-369-5p, hsa-miR-370-3p, hsa-miR-374c-5p, hsa-miR-377-5p, hsa-miR-378a-5p, hsa-miR-3915, hsa-miR-3924, hsa-miR-3928-3p, hsa-miR-3940-5p, hsa-miR-3978, hsa-miR-412-3p, hsa-miR-423-3p, hsa-miR-424-5p, hsa-miR-425-5p, hsa-miR-4255, hsa-miR-4257, hsa-miR-4263, hsa-miR-4264,
hsa-miR-4279, hsa-miR-4284, hsa-miR-4297, hsa-miR-4302, hsa-miR-4303, hsa-miR-431-5p, hsa-miR-4324, hsa-miR-4327, hsa-miR-4420, hsa-miR-4428, hsa-miR-4430, hsa-miR-4433a-3p, hsa-miR-4434, hsa-miR-4435, hsa-miR-4447, hsa-miR-4455, hsa-miR-4468, hsa-miR-4472, hsa-miR-4476, hsa-miR-4485-5p, hsa-miR-4488, hsa-miR-4492, hsa-miR-4493, hsa-miR-4496, hsa-miR-4498,
hsa-miR-4507, hsa-miR-450a-2-3p, hsa-miR-4510, hsa-miR-4514, hsa-miR-4516, hsa-miR-4518, hsa-miR-4524a-3p, hsa-miR-4524a-5p, hsa-miR-4524b-5p, hsa-miR-4525, hsa-miR-4528, hsa-miR-4530, hsa-miR-4531, hsa-miR-4533, hsa-miR-4534, hsa-miR-4537, hsa-miR-455-3p, hsa-miR-4635, hsa-miR-4639-5p, hsa-miR-4645-5p, hsa-miR-4649-3p, hsa-miR-4650-5p, hsa-miR-4651, hsa-miR-4652-5p, hsa-miR-4656,
hsa-miR-4660, hsa-miR-4665-5p, hsa-miR-4668-5p, hsa-miR-4670-3p, hsa-miR-4673, hsa-miR-4675, hsa-miR-4682, hsa-miR-4685-5p, hsa-miR-4689, hsa-miR-4692, hsa-miR-4693-3p, hsa-miR-4695-5p, hsa-miR-4697-3p, hsa-miR-4697-5p, hsa-miR-4701-5p, hsa-miR-4706, hsa-miR-4716-5p, hsa-miR-4722-3p, hsa-miR-4723-3p, hsa-miR-4723-5p, hsa-miR-4724-5p, hsa-miR-4726-3p, hsa-miR-4728-5p, hsa-miR-4735-5p, hsa-miR-4739,
hsa-miR-4740-3p, hsa-miR-4741, hsa-miR-4743-5p, hsa-miR-4746-3p, hsa-miR-4749-5p, hsa-miR-4755-3p, hsa-miR-4755-5p, hsa-miR-4756-3p, hsa-miR-4756-5p, hsa-miR-4762-3p, hsa-miR-4763-3p, hsa-miR-4768-3p, hsa-miR-4772-3p, hsa-miR-4774-3p, hsa-miR-4775, hsa-miR-4778-3p, hsa-miR-4779, hsa-miR-4781-3p, hsa-miR-4782-5p, hsa-miR-4785, hsa-miR-4786-3p, hsa-miR-4793-5p, hsa-miR-483-5p, hsa-miR-484, hsa-miR-486-3p,
hsa-miR-491-5p, hsa-miR-495-5p, hsa-miR-497-5p, hsa-miR-498-5p, hsa-miR-5000-5p, hsa-miR-5001-5p, hsa-miR-5006-3p, hsa-miR-5007-3p, hsa-miR-500b-3p, hsa-miR-501-5p, hsa-miR-5010-5p, hsa-miR-5011-5p, hsa-miR-502-5p, hsa-miR-503-5p, hsa-miR-504-3p, hsa-miR-5047, hsa-miR-505-3p, hsa-miR-509-3p, hsa-miR-5091, hsa-miR-5093, hsa-miR-511-3p, hsa-miR-515-5p, hsa-miR-516a-5p, hsa-miR-516b-5p, hsa-miR-5189-3p,
hsa-miR-518c-5p, hsa-miR-5192, hsa-miR-5194, hsa-miR-5196-3p, hsa-miR-5197-3p, hsa-miR-519d-5p, hsa-miR-519e-5p, hsa-miR-526b-5p, hsa-miR-539-3p, hsa-miR-541-3p, hsa-miR-542-5p, hsa-miR-544b, hsa-miR-548a-3p, hsa-miR-548a-5p, hsa-miR-548ab, hsa-miR-548ac, hsa-miR-548ad-5p, hsa-miR-548ae-3p, hsa-miR-548ae-5p, hsa-miR-548ah-3p, hsa-miR-548aj-3p, hsa-miR-548ak, hsa-miR-548am-3p, hsa-miR-548am-5p, hsa-miR-548ao-5p,
hsa-miR-548ap-5p, hsa-miR-548aq-3p, hsa-miR-548aq-5p, hsa-miR-548ar-3p, hsa-miR-548ar-5p, hsa-miR-548as-5p, hsa-miR-548at-3p, hsa-miR-548au-5p, hsa-miR-548av-5p, hsa-miR-548ax, hsa-miR-548ay-3p, hsa-miR-548ay-5p, hsa-miR-548az-3p, hsa-miR-548b-5p, hsa-miR-548bb-3p, hsa-miR-548bb-5p, hsa-miR-548c-3p, hsa-miR-548c-5p, hsa-miR-548d-3p, hsa-miR-548d-5p, hsa-miR-548e-3p, hsa-miR-548f-3p, hsa-miR-548h-3p, hsa-miR-548h-5p, hsa-miR-548i,
hsa-miR-548j-3p, hsa-miR-548j-5p, hsa-miR-548k, hsa-miR-548l, hsa-miR-548o-5p, hsa-miR-548s, hsa-miR-548w, hsa-miR-548x-3p, hsa-miR-548y, hsa-miR-548z, hsa-miR-551b-5p, hsa-miR-5580-3p, hsa-miR-5581-5p, hsa-miR-5582-5p, hsa-miR-5584-3p, hsa-miR-5584-5p, hsa-miR-5586-5p, hsa-miR-559, hsa-miR-5590-3p, hsa-miR-561-3p, hsa-miR-568, hsa-miR-5681a, hsa-miR-5690, hsa-miR-5692a, hsa-miR-5696,
hsa-miR-5698, hsa-miR-570-3p, hsa-miR-5702, hsa-miR-5703, hsa-miR-5706, hsa-miR-573, hsa-miR-5739, hsa-miR-576-5p, hsa-miR-579-3p, hsa-miR-580-5p, hsa-miR-588, hsa-miR-589-5p, hsa-miR-590-3p, hsa-miR-593-3p, hsa-miR-596, hsa-miR-597-3p, hsa-miR-605-3p, hsa-miR-605-5p, hsa-miR-6073, hsa-miR-6077, hsa-miR-608, hsa-miR-6083, hsa-miR-6086, hsa-miR-6124, hsa-miR-6126,
hsa-miR-6127, hsa-miR-6128, hsa-miR-6129, hsa-miR-6130, hsa-miR-6131, hsa-miR-6132, hsa-miR-6133, hsa-miR-615-3p, hsa-miR-622, hsa-miR-623, hsa-miR-624-5p, hsa-miR-625-5p, hsa-miR-626, hsa-miR-627-3p, hsa-miR-628-5p, hsa-miR-635, hsa-miR-637, hsa-miR-641, hsa-miR-642a-3p, hsa-miR-642b-3p, hsa-miR-646, hsa-miR-6499-3p, hsa-miR-6499-5p, hsa-miR-650, hsa-miR-651-5p,
hsa-miR-6511a-5p, hsa-miR-6511b-5p, hsa-miR-653-3p, hsa-miR-654-5p, hsa-miR-655-3p, hsa-miR-660-3p, hsa-miR-661, hsa-miR-663a, hsa-miR-664a-3p, hsa-miR-664b-3p, hsa-miR-665, hsa-miR-671-5p, hsa-miR-6716-3p, hsa-miR-6721-5p, hsa-miR-6722-3p, hsa-miR-6727-3p, hsa-miR-6731-5p, hsa-miR-6732-5p, hsa-miR-6733-3p, hsa-miR-6738-5p, hsa-miR-6742-3p, hsa-miR-6742-5p, hsa-miR-6747-3p, hsa-miR-6750-5p, hsa-miR-6752-5p,
hsa-miR-6756-5p, hsa-miR-6760-5p, hsa-miR-6764-3p, hsa-miR-6764-5p, hsa-miR-6766-5p, hsa-miR-6768-5p, hsa-miR-6769b-3p, hsa-miR-6770-5p, hsa-miR-6771-3p, hsa-miR-6773-3p, hsa-miR-6774-5p, hsa-miR-6775-3p, hsa-miR-6777-5p, hsa-miR-6778-3p, hsa-miR-6780b-3p, hsa-miR-6781-3p, hsa-miR-6782-5p, hsa-miR-6783-3p, hsa-miR-6783-5p, hsa-miR-6785-5p, hsa-miR-6787-5p, hsa-miR-6790-3p, hsa-miR-6796-5p, hsa-miR-6797-5p, hsa-miR-6798-3p,
hsa-miR-6800-3p, hsa-miR-6804-5p, hsa-miR-6807-5p, hsa-miR-6808-5p, hsa-miR-6809-5p, hsa-miR-6810-5p, hsa-miR-6811-5p, hsa-miR-6817-3p, hsa-miR-6818-3p, hsa-miR-6821-3p, hsa-miR-6822-3p, hsa-miR-6822-5p, hsa-miR-6824-3p, hsa-miR-6825-5p, hsa-miR-6829-5p, hsa-miR-6832-3p, hsa-miR-6836-5p, hsa-miR-6837-5p, hsa-miR-6838-3p, hsa-miR-6838-5p, hsa-miR-6839-3p, hsa-miR-6840-3p, hsa-miR-6842-5p, hsa-miR-6843-3p, hsa-miR-6845-3p,
hsa-miR-6846-5p, hsa-miR-6848-3p, hsa-miR-6848-5p, hsa-miR-6849-3p, hsa-miR-6851-3p, hsa-miR-6852-5p, hsa-miR-6854-5p, hsa-miR-6857-5p, hsa-miR-6858-3p, hsa-miR-6858-5p, hsa-miR-6864-3p, hsa-miR-6867-5p, hsa-miR-6870-5p, hsa-miR-6872-3p, hsa-miR-6875-3p, hsa-miR-6876-3p, hsa-miR-6876-5p, hsa-miR-6878-5p, hsa-miR-6879-3p, hsa-miR-6883-5p, hsa-miR-6886-3p, hsa-miR-6889-5p, hsa-miR-6890-3p, hsa-miR-6891-5p, hsa-miR-6893-3p,
hsa-miR-6893-5p, hsa-miR-6894-5p, hsa-miR-6895-3p, hsa-miR-7-5p, hsa-miR-7106-5p, hsa-miR-7110-5p, hsa-miR-7111-5p, hsa-miR-7154-3p, hsa-miR-7156-3p, hsa-miR-7161-3p, hsa-miR-744-5p, hsa-miR-760, hsa-miR-762, hsa-miR-765, hsa-miR-766-5p, hsa-miR-767-5p, hsa-miR-7847-3p, hsa-miR-7977, hsa-miR-8054, hsa-miR-8057, hsa-miR-8060, hsa-miR-8069, hsa-miR-8075, hsa-miR-8082, hsa-miR-8085,
hsa-miR-8089, hsa-miR-8485, hsa-miR-873-5p, hsa-miR-875-3p, hsa-miR-876-5p, hsa-miR-877-3p, hsa-miR-9-5p, hsa-miR-921, hsa-miR-92a-2-5p, hsa-miR-92a-3p, hsa-miR-93-3p, hsa-miR-93-5p, hsa-miR-935, hsa-miR-936, hsa-miR-937-5p, hsa-miR-938, hsa-miR-939-3p, hsa-miR-940, hsa-miR-95-3p, hsa-miR-9500, hsa-miR-96-5p
